Drosophila melanogaster sigmavirus AP30: curated Gene Ontology annotations
Source: UniProt-GOA
Evidence codes: ISS sequence or structural similarity

GTPase activity (molecular function, GO:0003924)
- L (RNA-directed RNA polymerase L): enables, ISS

host cell cytoplasm (cellular component, GO:0030430)
- L: located in, ISS
- P (Phosphoprotein): located in, ISS

host cell endomembrane system (cellular component, GO:0033645)
- M (Matrix protein): located in, ISS

host cell membrane (cellular component, GO:0033644)
- G (Glycoprotein): located in, ISS

host cell nuclear membrane (cellular component, GO:0044200)
- M: located in, ISS

virion membrane (cellular component, GO:0055036)
- M: located in, ISS
- G: located in, ISS
